laurence-moon syndrome
Homo sapiens, Harmonizome dataset DISEASES Text-mining Gene-Disease Association Evidence Scores

OMIM mapping confirmed by DO. [SN]. (Human Disease Ontology, DOID_1930)

Set type: disease
Association: gene-disease associations from automated text-mining of biomedical literature
Measurement: association by text-mining

Genes (8):
- PDXP (pyridoxal phosphatase)
- MKKS (MKKS centrosomal shuttling protein)
- RPGRIP1 (RPGR interacting protein 1)
- NID1 (nidogen 1)
- RPGR (retinitis pigmentosa GTPase regulator)
- RARA (retinoic acid receptor alpha)
- TRH (thyrotropin releasing hormone)
- FN1 (fibronectin 1)
